Phenotype: decreased cellular sulfide level
Species: Schizosaccharomyces pombe
Database: PomBase single-locus phenotype annotations
Description: A cell phenotype observed in the vegetative growth phase of the life cycle in which the amount of sulfide (S2-, also called acid labile sulfide) measured in a cell is lower than normal.
Identifier: FYPO:0001412
Synonyms: decreased cellular acid labile sulfide level; decreased cellular sulfide ion level; decreased cellular sulfide level during vegetative growth; decreased cellular sulphide level; reduced cellular sulfide level
Parent terms: is a decreased level of substance in cell during vegetative growth; is a altered cellular sulfide level
Child terms with annotated genes: sulfide absent from cell (1)

Genes whose perturbation gives this phenotype (1):
- sir1 (sulfite reductase beta subunit Sir1): sir1delta (deletion, Enzyme assay data) PMID:10224084
